# ryanodine

Organism: Homo sapiens
Source: DSigDB
Evidence: text mining of abstracts

Genes named with it (21):
- PGAP1 (post-GPI attachment to proteins inositol deacylase 1): PMID 22396532, 21740519, 20471962, 20551293, 21251217, 22078634
- INS (insulin): PMID 22613970, 21461241, 20471962, 22135216, 19805579, 20947503
- NONO (non-POU domain containing octamer binding): PMID 20028694, 20926377, 20926377, 20404344, 20404344, 23305836
- SLC25A20 (solute carrier family 25 member 20): PMID 23408964, 22387010, 22943445, 24008840, 24508642, 22271636
- ATP1B1 (ATPase Na+/K+ transporting subunit beta 1): PMID 21737534, 22984246, 24491398, 23642703, 21997642, 21483779
- RYR1 (ryanodine receptor 1): PMID 20419313, 21320436, 21320436, 20057513, 22943571, 22960455
- KRIT1 (KRIT1 ankyrin repeat containing): PMID 20851108, 20404344, 20473644, 20599931, 23692284, 22343183
- TRDN (triadin): PMID 21614516, 20926377, 20302875, 22427521, 20807542, 24125847
- RHO (rhodopsin): PMID 20688745, 19932743, 23126272, 20412795, 20450306, 21211548
- PRRT2 (proline rich transmembrane protein 2): PMID 24352333, 23825405, 22613991, 22970977, 21879721
- P2RY2 (purinergic receptor P2Y2): PMID 21740519, 23294113, 23294113, 22767215, 22767215, 22767215
- SCD (stearoyl-CoA desaturase): PMID 19932743, 24949957, 21740569, 20044515, 20736418, 21881003
- BDNF-AS (BDNF antisense RNA): PMID 21282625, 20493822, 20493822, 24123915, 21747132
- PLB1 (phospholipase B1): PMID 20028694, 20920509, 19883653, 20798527, 21625820, 21406683
- CACNA1S (calcium voltage-gated channel subunit alpha1 S): PMID 21267689, 23006480, 23400933, 21261609, 22315169, 21625820
- PRDX2 (peroxiredoxin 2): PMID 22286060, 23409977, 22331418, 23807706, 22135216, 21106237
- ATP2A3 (ATPase sarcoplasmic/endoplasmic reticulum Ca2+ transporting 3): PMID 21614516, 20238051, 19609614, 21139437, 24129906, 23774281
- ITPR3 (inositol 1,4,5-trisphosphate receptor type 3): PMID 20213315, 23142640, 21740569, 20519450, 23962056, 23962056
- CASQ2 (calsequestrin 2): PMID 23674379, 20302875, 25020649, 23042908, 21872879
- ATP8A2 (ATPase phospholipid transporting 8A2): PMID 21320436, 20213315, 22216213, 24267693, 21856920, 21740519
- SLC24A3 (solute carrier family 24 member 3): PMID 21301131, 21178820, 20798527, 24096168, 20039269, 22970977
